MSANTD3 (Myb/SANT DNA binding domain containing 3)
Homo sapiens, ChEA3 tissue library, urinary

Content: genes co-expressed with the factor in samples of this tissue

Co-expressed genes (300):
PSMD2, SPHK1, RAB32, AVEN, CLIC1, RGS20, PLIN3, TXNDC9, CORO1C, EMP3, ANXA5, SMS, PSMD14, SSR3, GOLT1B, YWHAH, TMSB10, MYL12A, DRAP1, LGALS1, SH2D5, WBP1LP2, CKAP4, TPM3, YKT6,
ARF4, VIM, CSF2, GTF2F2, GLRX3, RHEB, IKBIP, MYDGF, ANXA2, ARPC1A, RPL13AP20, TUBB6, PSMC2, PSMD13, RALA, NCS1, DUSP14, CALU, TM4SF1, NFKBIE, STAC, MED10, ARPC1B, NUTF2, TUBA1C,
CFL1, PWP1, PFN1, NOP16, PUM3, TNFRSF12A, DTD1, BZW1, FJX1, SMOX, C12orf75, ACTR3, PLOD3, NUDCD1, SLC35F2, TXN, TWF2, FTSJ1, CAP1, RRP9, XRCC4, RPP40, CDV3, ARPC5L, UCHL1,
RIPK2, PLK2, ANXA3, PVR, TOMM34, MCUB, ARPC3, DPM1, TPD52L2, ITGB1, PFDN1, EBNA1BP2, KARS1, RRAS2, RRS1, PAK1IP1, COLGALT1, NRBF2, CCT6A, NR2C2AP, LRRC42, PSMA5, ASPHD1, POMP, TEX30,
MAP4K4, EIF3J, TXNDC12, SBDS, ABRACL, TEAD4, PPP1R14B, VOPP1, VPS26A, PFDN4, ATP5MC1P4, EMC8, ZYX, EIF2S2, RECQL, BCAP29, RP11-73M18.2, PFKP, GNG10, KDELR3, TIGAR, TMED9, TRAF2, PNO1, CEP55,
STARD3NL, BTBD10, BTG4, PSMA1, RIC8A, NECAP2, TAF9, NRG1, EIF2S1, GLIPR1, POP1, NCEH1, NRBP1, EFHD2, TFPI2, CTB-60B18.15, PROCR, SURF4, CTNNBL1, DNAJB11, NEK6, PSMB7, MYBL1, GSTO1, PSMD1,
ADK, MRPL15, FOSL1, PLGRKT, BID, NIPA2, IL4I1, CAPN2, ALG2, GLRX2, GARS1, PLAA, PSMA7, HCCS, CAV2, EIF5A2, TNFRSF10D, NIP7, CHCHD3, MAP1LC3B, ULBP2, TUBB3, SND1, CAVIN1, GNA12,
KRT79, RTL3, IMPDH1, USP14, STX1A, PDIA6, LIF, SNAPC2, FHL2, MTERF3, CD70, AIMP2, ACTB, NIFK, CKLF, EIF6, KDELR2, BFAR, RP11-234B24.6, NRAS, RHEBL1, RAB5IF, JPT2, SLC25A32, PFDN2,
OSTC, KPNA3, PMS2P1, URM1, KCMF1, DNTTIP1, DEGS1, YWHAG, JPT1, GTF2H1, RAB8A, RNASEH1, HJURP, PPP1R18, ACTN1, ACTL6A, SLC52A2, EVA1A, C11orf68, S100A3, RP11-187C18.3, PDRG1, PSMB2, APOBEC3B, BUD31,
PSMC1, LRP12, RAD21L1, IMP4, GTPBP4, DCAF13, C11orf98, DKK3, MRPS10, FRMD6, PHLDA2, DDX47, STK17A, TES, CMTM3, PLP2, GTF3A, SLC39A1, CATSPER1, AATF, FPGS, TPM4, ZBTB2, PEA15, MRTO4,
SHCBP1, SLC35E4, GPX8, LRRC59, CLP1, TSPAN17, ANXA2P2, CCDC137, YIPF5, TMEM185B, CTNNAL1, SEC61A1, PSMA6, ARSJ, DAPK3, USB1, S100A10, NT5E, CXCL1, ALG3, DDX31, C11orf24, RPN2, RARS1, AP2S1,
NOL7, CFAP58, UBTD1, FTH1P7, HSPA5, SEC61G, NXT1, CASP3, DCBLD2, ACTR5, C10orf88, CIAPIN1, TBL2, COXFA4L3, RHOC, PTTG1, OLA1, SNX7, TSLIG3A, GAR1, PANX1, PDIA4, ARMC1, TIMM23, AIDA
